Organism: Candida parapsilosis CDC317
Source: Gene Ontology annotations
Aspect: biological process
Evidence codes: IEA electronic annotation

Genes annotated directly (1):
- MCD1 (kleisin alpha): acts upstream of or within, IEA

GO term: mitotic telomere tethering at nuclear periphery
The process in which a telomere is maintained in a specific location at the nuclear periphery, as part of a mitotic cell cycle.
Identifier: GO:0044820
Parent terms: is a telomere tethering at nuclear periphery; part of mitotic telomere clustering and tethering at nuclear periphery
